Brainstem Atrophy
Homo sapiens, Enrichr library GeDiPNet 2023

Set type: genes associated with a disease
Resource: http://gedipnet.bicnirrh.res.in/

Genes (23):
ATXN1 CACNA1G COG5 COG8 DEGS1 DNAJC19 DNAJC3 DNM1L DNMT1 FA2H FARS2 KIF1A MCOLN1 OPA1 RARS2 SLC35A2 SPTAN1 TBCD TBP TRAPPC6B TRRAP TWNK ZNHIT3
